NR2C1 (nuclear receptor subfamily 2 group C member 1)
Homo sapiens, TFLink, small-scale evidence

Targets (1):
- EPO (erythropoietin): electrophoretic mobility shift assay, inferred by curator [HTRI]; PMID 7891708, 22900683
